microRNA set: negative regulation of elastin catabolic process (GO:0060311)
Species: Mus musculus
Database: miEAA, GO Annotations indirect mature

microRNAs (11):
- mmu-miR-3105-5p
- mmu-miR-669c-3p
- mmu-miR-467f
- mmu-miR-466f-3p
- mmu-miR-684
- mmu-miR-329-5p
- mmu-miR-7013-3p
- mmu-miR-7214-5p
- mmu-miR-7234-5p
- mmu-miR-3572-3p
- mmu-miR-466q
